gon herm dtc A(WBbt:0004520)
Caenorhabditis elegans, WormEnrichr library Anatomic Associations WormBase 2018

Set type: genes associated with an anatomical structure

Genes (117):
aak-2, agr-1, air-1, alg-1, ant-1.1, ari-1.1, B0507.1, baz-2, blmp-1, cacn-1, cca-1, cdh-4, ced-10, ced-5, cgef-1, chn-1, cki-1, coh-1, crml-1, csk-1, daf-1, daf-12, daf-15, daf-3, daf-5,
daf-8, dgn-1, din-1, dre-1, dsh-2, ect-2, egl-36, egrh-1, elt-3, ephx-1, ergi-2, evl-20, exc-9, F08D12.7, F08G12.1, fax-1, fli-1, gem-1, gly-18, gpa-15, him-4, hlh-12, hlh-2, hst-2, inx-19,
K10C3.4, kcc-1, kcc-2, lag-2, let-60, lin-13, lin-25, lnkn-1, lrk-1, lsm-6, madf-11, mboa-7, mett-10, mig-2, mig-22, mig-5, mig-6, mir-241, mtm-1, nab-1, nid-1, ost-1, otub-1, pak-1, pat-2,
pat-4, pcm-1, pha-4, pink-1, pix-1, ppk-1, pxf-1, R02E4.1, rack-1, rnf-121, rpm-1, sel-10, set-2, seu-1, sex-1, smo-1, smp-1, snr-5, sqv-7, src-1, tag-77, tat-3, tbc-3, ten-1, trak-1,
ubq-2, unc-40, unc-5, unc-50, unc-53, unc-59, unc-61, unc-64, unc-73, unc-80, vab-3, wdr-5.1, wrk-1, wrt-3, xnp-1, zfp-2, ztf-16
